# Atf7 (activating transcription factor 7) (part 2 of 2)

Organism: Mus musculus
Source: TFLink, small- and large-scale evidence

Targets, continued:
Mrgprf, Mrgprh, Mri1, Mrm1, Mrm3, Mrnip, Mro, Mroh1, Mroh2a, Mroh4, Mroh6, Mrpl1, Mrpl16, Mrpl17, Mrpl20, Mrpl21, Mrpl28, Mrpl3, Mrpl32, Mrpl34, Mrpl35, Mrpl36, Mrpl39, Mrpl41, Mrpl43,
Mrpl44, Mrpl45, Mrpl46, Mrpl47, Mrpl48, Mrpl49, Mrpl51, Mrpl52, Mrpl53, Mrpl54, Mrpl55, Mrps10, Mrps11, Mrps15, Mrps16, Mrps17, Mrps18a, Mrps18c, Mrps21, Mrps25, Mrps31, Mrps34, Mrps6, Mrrf, Mrtfa,
Ms4a4c, Msantd2, Msn, Msrb3, Mst1r, Mt1, Mt4, Mta2, Mtch1, Mtch2, Mtcl1, Mtcl2, Mterf3, Mterf4, Mtf1, Mtf2, Mtg1, Mtg2, Mthfd1, Mthfd2, Mthfsd, Mtif2, Mtif3, Mtln, Mtmr10,
Mtmr12, Mtmr14, Mtmr2, Mtmr3, Mtmr6, Mtnd1, Mtnd2, Mtnd5, Mtnd6, Mto1, Mtpap, Mtpn, Mtres1, Mtrex, Mttp, Mturn, Mtus1, Mtx1, Mtx2, Mus81, Mutyh, Mvk, Mxd1, Mxd4, Mxra7,
Mydgf, Myh10, Myh13, Myl12a, Myl6, Mynn, Myo10, Myo15a, Myo15b, Myo1b, Myo1g, Myo3a, Myo3b, Myo7a, Myocd, Myorg, Mypop, Myt1, Mzt2, N4bp2, Naa10, Naa20, Naa35, Naa60, Nab2,
Nabp1, Naca, Nadsyn1, Nae1, Naf1, Nagk, Naglu, Nagpa, Nanos1, Nap1l1, Nap1l4, Napa, Napb, Napepld, Napg, Napsa, Narf, Nars2, Nat10, Nat8f1, Nav1, Nav2, Nav3, Naxd, Naxe,
Nbeal1, Nbeal2, Nbr1, Ncald, Ncam1, Ncapd2, Ncapg2, Ncaph, Ncaph2, Ncbp2, Ncbp2as2, Nceh1, Ncf1, Ncf2, Ncf4, Nckap5, Nckap5l, Nckipsd, Ncln, Ncmap, Ncoa2, Ncoa4, Ncoa6, Ncor2, Ncstn,
Nde1, Ndel1, Ndor1, Ndrg1, Ndufa10, Ndufa11, Ndufa12, Ndufa3, Ndufa5, Ndufa6, Ndufaf2, Ndufaf4, Ndufaf6, Ndufb2, Ndufb5, Ndufb6, Ndufb7, Ndufb8, Ndufb9, Ndufc2, Ndufs1, Ndufs2, Ndufs3, Ndufs5, Ndufs7,
Ndufv1, Neb, Necab3, Necap2, Nectin1, Nectin2, Nectin3, Nedd4, Nedd4l, Nedd8, Negr1, Neil1, Neil2, Nek1, Nek11, Nek2, Nek4, Nek5, Nek7, Nelfa, Nelfcd, Nemp1, Nenf, Neu3, Neurl1a,
Neurl3, Nf1, Nf2, Nfasc, Nfatc2, Nfatc3, Nfe2l1, Nfib, Nfix, Nfkb1, Nfkb2, Nfkbid, Nfkbiz, Nfyb, Nhej1, Nhlrc3, Niban2, Nicn1, Nif3l1, Nifk, Nim1k, Ninj1, Ninl, Nip7, Nipa2,
Nipbl, Nipsnap2, Nipsnap3a, Nit1, Nkain4, Nkapd1, Nkiras1, Nkiras2, Nkrf, Nktr, Nkx2-3, Nle1, Nlgn1, Nlk, Nlrc3, Nlrp3, Nlrx1, Nme1, Nme3, Nme4, Nme6, Nme7, Nmnat2, Nmral1, Nnat,
Nnt, Noc4l, Nol4, Nol8, Nol9, Nolc1, Nomo1, Nono, Nop14, Nop16, Nop53, Nop56, Nop58, Nos1ap, Nos2, Nos3, Nosip, Notch1, Notum, Npas4, Npc2, Npcd, Npepl1, Npepps, Nphp1,
Npm1, Npm3, Npr2, Npsr1, Npy, Nqo2, Nr1h2, Nr1h3, Nr2c2ap, Nr2e3, Nr4a1, Nr4a2, Nr4a3, Nr6a1, Nradd, Nrap, Nrarp, Nras, Nrbf2, Nrdc, Nrf1, Nrip1, Nrp1, Nrros, Nrtn,
Nrxn2, Nsa2, Nsf, Nsfl1c, Nsmaf, Nsmce1, Nsmce2, Nsmf, Nsun3, Nsun4, Nsun5, Nt5c3, Ntan1, Ntf3, Ntmt1, Ntn3, Nub1, Nubp2, Nubpl, Nucks1, Nucleolin, Nudcd3, Nudt1, Nudt13, Nudt16,
Nudt16l1, Nudt18, Nudt19, Nuf2, Nufip1, Nufip2, Numa1, Numb, Nup107, Nup133, Nup153, Nup155, Nup205, Nup210l, Nup214, Nup35, Nup42, Nup43, Nup50, Nup54, Nup58, Nup85, Nup93, Nupr1, Nus1,
Nutm1, Nvl, Nxf1, Nxpe3, Nxt2, Nyap1, Nyx, Oacyl, Oas1b, Oas1c, Oas1f, Oas3, Oaz1, Obsl1, Ociad1, Odf2, Odr4, Oga, Ogdh, Ogfod1, Ogfod2, Ogfr, Ogt, Oit3, Olfm2,
Olr1, Onecut2, Oosp2, Opa1, Opa3, Oplah, Opn1sw, Opn5, Or10ac1, Or13j1, Or1j14, Or2z2, Or52m2, Or52p2, Or5g23, Or8s5, Orai1, Orai2, Orai3, Orc1, Orc5, Orm1, Ormdl3, Os9, Osbp,
Osbpl10, Osbpl1a, Osbpl3, Osbpl5, Osbpl9, Oscp1, Osgep, Osgepl1, Osmr, Ost4, Ostc, Otogl, Otub1, Otub2, Otud1, Otud3, Otud4, Otud5, Otud6b, Otud7b, Ovol3, Oxa1l, Oxld1, Oxnad1, Oxr1,
Oxsm, Oxsr1, Oxt, P2rx3, P3h1, P3h2, P3h4, P4ha2, P4ha3, Pa2g4, Pabir1, Pabpc1, Pabpc2, Pabpn1, Pacrgl, Pacsin2, Pacsin3, Pafah1b2, Pafah2, Paics, Paip2, Paip2b, Pak1ip1, Pak2, Pak6,
Pakap, Palld, Pals1, Pam16, Pan2, Pank1, Panx1, Panx2, Papln, Pappa2, Papss1, Paqr3, Paqr4, Paqr7, Pard3, Pard6a, Pard6g, Parl, Parn, Parp11, Parp14, Parp2, Parp3, Pars2, Parva,
Parvb, Patl1, Pax6, Paxbp1, Paxip1, Pbk, Pbld1, Pbld2, Pbrm1, Pcbp1, Pcbp2, Pcbp4, Pcca, Pccb, Pcdh18, Pcdh19, Pcdh7, Pcdh9, Pced1a, Pcf11, Pcgf2, Pcgf3, Pcgf6, Pcid2, Pcif1,
Pcm1, Pcmtd1, Pcna, Pcnp, Pcnx3, Pcnx4, Pcolce, Pcsk4, Pcx, Pcyox1l, Pcyt1b, Pcyt2, Pdap1, Pdcd11, Pdcd5, Pdcd7, Pdcl3, Pde12, Pde1a, Pde1b, Pde4b, Pde4d, Pde4dip, Pde5a, Pde6a,
Pde9a, Pdgfa, Pdhb, Pdia3, Pdia5, Pdik1l, Pdk4, Pdlim3, Pdp2, Pdpk1, Pdpr, Pdrg1, Pds5a, Pds5b, Pdss1, Pdss2, Pdxdc1, Pdxp, Pdzd2, Pdzd7, Peak1, Pear1, Pecam1, Peds1, Peg3,
Pemt, Pepf, Pet100, Pet117, Pex1, Pex10, Pex11b, Pex11g, Pex12, Pex13, Pex3, Pex5, Pex6, Pfas, Pfdn2, Pfdn4, Pfkfb3, Pfkfb4, Pfkp, Pgam1, Pgam5, Pgap2, Pgap3, Pgbd5, Pgghg,
Pgm2, Pgrmc2, Phactr1, Phax, Phb2, Phf12, Phf13, Phf14, Phf21a, Phf24, Phf5a, Phf7, Phf8, Phgdh, Phldb1, Phldb2, Phlpp1, Phospho2, Phtf2, Phyhip, Phykpl, Pi16, Pi4k2a, Pias3, Pigb,
Pigc, Pigf, Pigk, Pigo, Pigq, Pigu, Pigv, Pih1d2, Pik3ap1, Pik3ca, Pik3cb, Pik3ip1, Pik3r1, Pik3r2, Pik3r5, Pimreg, Pinlyp, Pinx1, Pip4k2a, Pip4k2b, Pip4k2c, Pip4p1, Pip5k1a, Pisd, Pitpnb,
Pitx3, Pja1, Pja2, Pkd1, Pkd2, Pkdcc, Pkia, Pkig, Pkn1, Pkn3, Pknox1, Pkp3, Pkp4, Pla1a, Pla2g12b, Pla2g2c, Pla2g4f, Pla2g6, Plaa, Plac1, Plac8, Plag1, Plagl1, Plagl2, Plat,
Plaur, Plb1, Plcb1, Plcb4, Plcd3, Plch2, Plcl1, Plcxd2, Pld1, Pld3, Plec, Plekha1, Plekha4, Plekha7, Plekhb1, Plekhb2, Plekhd1, Plekhf1, Plekhg2, Plekhg6, Plekhh2, Plekhj1, Plekhm2, Plekhm3, Plin3,
Plin4, Plk3, Plk4, Plk5, Pllp, Plod3, Plppr2, Plppr3, Pls3, Plscr1, Plscr3, Plxna3, Plxnd1, Pmepa1, Pml, Pmm1, Pmm2, Pms2, Pnkd, Pnkp, Pnn, Pno1, Pnpla7, Pnpla8, Pnpo,
Pnrc1, Pnrc2, Poc1a, Poc5, Podn, Podnl1, Podxl, Podxl2, Pofut1, Pogz, Pola2, Polb, Pold1, Pold2, Pole2, Polg, Polg2, Polh, Polk, Poll, Polr1a, Polr1b, Polr1f, Polr1g, Polr2a,
Polr2e, Polr2i, Polr2j, Polr2m, Polr3b, Polr3c, Polr3f, Pom121, Pomgnt1, Pomt1, Pon1, Pon3, Pop1, Pop4, Por, Pot1a, Ppa1, Ppa2, Ppan, Ppara, Ppargc1a, Ppat, Ppdpf, Ppef2, Ppfia3,
Ppib, Ppie, Ppig, Ppih, Ppil1, Ppil2, Ppil3, Ppil4, Ppip5k1, Ppl, Ppm1a, Ppm1b, Ppm1d, Ppm1f, Ppm1h, Ppm1k, Ppox, Ppp1cb, Ppp1r12a, Ppp1r12b, Ppp1r12c, Ppp1r13l, Ppp1r14bl, Ppp1r15a, Ppp1r15b,
Ppp1r16a, Ppp1r1b, Ppp1r1c, Ppp1r2, Ppp1r35, Ppp1r37, Ppp1r3b, Ppp1r3c, Ppp1r9b, Ppp2cb, Ppp2r1a, Ppp2r1b, Ppp2r2d, Ppp2r3a, Ppp2r3c, Ppp2r5a, Ppp2r5b, Ppp2r5c, Ppp4r2, Ppp5c, Ppp6c, Ppp6r3, Pprc1, Ppwd1, Pradc1,
Prag1, Prc1, Prcp, Prdm10, Prdm11, Prdm4, Prdm5, Prdx2, Prdx6, Preb, Prelid3b, Prepl, Prex1, Prf1, Prickle1, Prickle3, Prim1, Prim2, Prkab1, Prkaca, Prkacb, Prkag1, Prkag2, Prkag3, Prkcd,
Prkce, Prkcz, Prkd2, Prkdc, Prkg2, Prkn, Prkrip1, Prmt2, Prmt3, Prmt5, Prmt7, Prmt9, Prodh2, Prom2, Prop1, Prorp, Proser1, Proser3, Prox2, Prpf19, Prpf31, Prpf38a, Prpf38b, Prpf40a, Prpf40b,
Prpf6, Prr13, Prr15, Prr22, Prr23a3, Prr33, Prr5l, Prrc2b, Prrc2c, Prrg2, Prss16, Prss35, Prss36, Prtg, Prtn3, Prune2, Prxl2a, Prxl2b, Psca, Psen2, Pskh1, Psma1, Psma5, Psma6, Psma7,
Psmb2, Psmb5, Psmc1, Psmc3, Psmc6, Psmd1, Psmd11, Psmd12, Psmd13, Psmd3, Psmd5, Psmd8, Psmd9, Psme3, Psmf1, Psmg3, Pspc1, Psph, Psrc1, Ptbp1, Ptcd1, Ptcd3, Ptch1, Ptdss2, Ptges,
Ptges2, Ptgfr, Ptgis, Ptgr2, Ptgs1, Ptgs2, Ptk7, Ptms, Ptov1, Ptp4a1, Ptp4a3, Ptpa, Ptpn1, Ptpn11, Ptpn12, Ptpn14, Ptpn18, Ptpn21, Ptpn5, Ptprf, Ptprj, Ptprn, Ptprs, Ptpru, Ptrh1,
Ptrh2, Ptrhd1, Pttg1ip, Puf60, Pum2, Pum3, Pura, Purg, Pus10, Pus7, Pus7l, Pvalb, Pvr, Pwwp3a, Pxk, Pxmp4, Pxn, Pygb, Pyroxd1, Qrich1, Qsox1, Qtrt2, R3hdm1, R3hdml, Rab10,
Rab11a, Rab11fip3, Rab13, Rab15, Rab1a, Rab1b, Rab22a, Rab28, Rab2b, Rab30, Rab37, Rab3a, Rab3gap2, Rab3ip, Rab43, Rab5a, Rab5b, Rab5if, Rab6a, Rab7, Rab8a, Rab8b, Rabep2, Rabepk, Rabgap1,
Rabgef1, Rabggtb, Rabl2, Rabl3, Rac1, Racgap1, Rad1, Rad18, Rad21, Rad23a, Rad23b, Rad51, Rad51b, Rad52, Rad9b, Radil, Rae1, Raf1, Rai14, Rai2, Ralbp1, Ralgapa1, Ralgapa2, Ralgapb, Ralgds,
Ralgps1, Ran, Ranbp10, Ranbp2, Ranbp6, Rangap1, Rangrf, Rap1b, Rap2a, Rapgef3, Rapgef4, Rapgef6, Rara, Rarres2, Rars1, Rasa3, Rasa4, Rasal1, Rasal2, Rasgef1c, Rasgrf1, Rasgrp3, Rasl11b, Rassf1, Rbak,
Rbbp6, Rbck1, Rbfox2, Rbis, Rbks, Rbm12, Rbm12b2, Rbm14, Rbm15, Rbm17, Rbm18, Rbm25, Rbm28, Rbm34, Rbm38, Rbm39, Rbm4, Rbm47, Rbm48, Rbm4b, Rbm5, Rbms1, Rbms2, Rbms3, Rbmxl1,
Rbpj, Rbpjl, Rbpms, Rbsn, Rbx1, Rcan1, Rcan2, Rcc1, Rcc1l, Rcc2, Rccd1, Rce1, Rchy1, Rcl1, Rcn2, Rcor1, Rd3, Rdh11, Rdh13, Rdh5, Rdm1, Rec8, Recql, Recql4, Recql5,
Reg2, Rela, Relch, Repin1, Rer1, Rerg, Retsat, Rev1, Rev3l, Rex1bd, Rexo2, Rexo4, Rfc1, Rfc2, Rfc4, Rfng, Rfx1, Rfx3, Rfx4, Rgl1, Rgs10, Rgs11, Rgs12, Rgs2, Rgs20,
Rgs3, Rgs8, Rgs9bp, Rhbdd1, Rhbdd2, Rhbdd3, Rhbdf1, Rhbdf2, Rheb, Rho, Rhoa, Rhob, Rhobtb1, Rhoh, Rhoj, Rhot1, Rhpn2, Ribc1, Ribc2, Ric8a, Ric8b, Rictor, Rida, Rigi, Rilp,
Rilpl2, Rimklb, Rin1, Rint1, Riok1, Riok2, Riox1, Ripk1, Rita1, Rlf, Rlim, Rmc1, Rmnd1, Rmnd5a, Rmp64, Rnase10, Rnaseh1, Rnaseh2a, Rnaseh2c, Rnasel, Rnd1, Rnd2, Rnd3, Rnf10, Rnf11,
Rnf121, Rnf126, Rnf13, Rnf144b, Rnf145, Rnf149, Rnf150, Rnf157, Rnf166, Rnf185, Rnf187, Rnf20, Rnf207, Rnf213, Rnf214, Rnf216, Rnf25, Rnf32, Rnf4, Rnf40, Rnf44, Rnf7, Rnf7l, Rnf8, Rnft2,
Rnmt, Rnps1, Ro60, Rom1, Rora, Rpgr, Rpgrip1, Rpgrip1l, Rpia, Rpl10, Rpl12, Rpl13a, Rpl14, Rpl15, Rpl17, Rpl18, Rpl19, Rpl21, Rpl22, Rpl22l1, Rpl23, Rpl24, Rpl26, Rpl27, Rpl27a,
Rpl28, Rpl29, Rpl3, Rpl34, Rpl36, Rpl36a, Rpl37, Rpl37a, Rpl38, Rpl39l, Rpl3l, Rpl4, Rpl41, Rpl5, Rpl6, Rpl7a, Rpl7l1, Rpl9, Rplp2, Rpn1, Rpp14, Rpp30, Rpp38, Rpp40, Rprd1a,
Rprd1b, Rprd2, Rps12, Rps16, Rps19, Rps20, Rps25, Rps27, Rps27l, Rps29, Rps3a1, Rps4x, Rps5, Rps6ka5, Rps6kb1, Rps9, Rpsa, Rptor, Rpusd1, Rpusd2, Rraga, Rras, Rrbp1, Rrm1, Rrn3,
Rrp1, Rrp12, Rrp1b, Rrp9, Rrs1, Rsf1, Rsl1, Rsl1d1, Rsph1, Rsph3a, Rsph3b, Rspo4, Rsrc1, Rsrc2, Rsrp1, Rtl6, Rtl8b, Rtn1, Rtn2, Rtn3, Rtraf, Rubcn, Rufy2, Rufy3, Runx2,
Rusc2, Rusf1, Ruvbl1, Ruvbl2, Rxfp1, Rxfp2, Rxfp4, S100a16, S100a3, S100a6, S100a8, S100b, S1pr2, S1pr3, Sac3d1, Sacm1l, Safb, Safb2, Samd10, Samd4, Samhd1, Sap25, Sap30, Sap30bp, Sar1b,
Saraf, Sart3, Sash1, Sass6, Sat1, Satb2, Saxo6, Sbf1, Sbk2, Sbno1, Sbsn, Scaf1, Scaf11, Scaf8, Scamp2, Scand1, Scarb1, Scfd1, Scfd2, Scg2, Scgb1a1, Scgb2a2, Sclt1, Scml4, Scn1b,
Scn4a, Scn8a, Scnm1, Scnn1g, Sco1, Scp2, Scp2d1, Scrib, Scrn3, Scyl2, Sdad1, Sdc4, Sde2, Sdf2, Sdf2l1, Sdhaf2, Sdhaf3, Sdhc, Sdhd, Sdr39u1, Sds, Sec11a, Sec13, Sec14l1, Sec16b,
Sec22b, Sec23b, Sec23ip, Sec24a, Sec24b, Sec24d, Sec31a, Sec61a1, Selenof, Selenoi, Selenop, Selenos, Sem1, Sema3a, Sema3b, Sema3c, Sema3f, Sema4b, Sema4d, Sema5b, Sema6c, Sema6d, Senp1, Senp2, Senp5,
Sephs1, Septin11, Septin2, Septin9, Serf2, Serhl, Serinc1, Serinc3, Serinc4, Serp1, Serpina1f, Serpina3f, Serpina3g, Serpinb1a, Serpinb9c, Serpinc1, Serpine2, Serpinf1, Serpinh1, Setd1a, Setd3, Setd7, Setmar, Sf1, Sf3a1,
Sf3a2, Sf3b2, Sf3b4, Sfi1, Sfr1, Sfswap, Sft2d1, Sfxn2, Sfxn3, Sgf29, Sgk1, Sgk2, Sgms1, Sgms2, Sgsm3, Sgta, Sh2b1, Sh2d6, Sh3bgrl, Sh3bgrl2, Sh3bgrl3, Sh3bp1, Sh3bp2, Sh3bp5l, Sh3d19,
Sh3gl1, Sh3kbp1, Sh3rf3, Sh3tc1, Shank3, Shb, Shc1, Shc2, Shc4, Shcbp1, Shf, Shfl, Shisa5, Shisa9, Shoc2, Shroom3, Shtn1, Siah1a, Siah1b, Sidt2, Siglec1, Siglece, Sik1, Sik3, Sil1,
Sipa1l1, Sirpa, Sirt2, Sirt3, Sirt4, Sirt5, Sirt6, Six1, Ska1, Skil, Skp1, Skp2, Sla, Slbp, Slc10a3, Slc10a6, Slc10a7, Slc11a2, Slc12a6, Slc13a4, Slc15a1, Slc16a1, Slc16a9, Slc19a2, Slc19a3,
Slc1a2, Slc1a3, Slc1a4, Slc1a7, Slc20a1, Slc22a12, Slc22a15, Slc23a2, Slc23a4, Slc24a2, Slc25a12, Slc25a16, Slc25a20, Slc25a23, Slc25a25, Slc25a26, Slc25a29, Slc25a36, Slc25a38, Slc25a39, Slc25a40, Slc25a42, Slc25a45, Slc25a5, Slc25a51,
Slc25a53, Slc26a2, Slc27a2, Slc29a1, Slc2a1, Slc2a10, Slc2a2, Slc2a3, Slc2a6, Slc30a3, Slc30a5, Slc30a6, Slc31a1, Slc31a2, Slc33a1, Slc35a4, Slc35b1, Slc35b2, Slc35b3, Slc35b4, Slc35c1, Slc35e1, Slc35e3, Slc35f5, Slc37a2,
Slc37a3, Slc38a10, Slc38a11, Slc38a3, Slc38a6, Slc38a8, Slc39a11, Slc39a13, Slc39a14, Slc39a6, Slc39a9, Slc3a1, Slc43a1, Slc43a2, Slc44a3, Slc45a4, Slc4a1ap, Slc4a8, Slc51a, Slc5a3, Slc5a5, Slc5a6, Slc60a1, Slc68a1, Slc68a2,
Slc6a6, Slc6a8, Slc71a2, Slc75a1, Slc7a1, Slc7a15, Slc7a5, Slc7a6os, Slc7a7, Slc9a1, Slc9a5, Slc9a8, Slco3a1, Slco4a1, Slco5a1, Slfn3, Slfn4, Slfn5, Slit2, Slk, Slmap, Slpi, Slx4, Slx4ip, Smad1,
Smad3, Smad6, Smarca5, Smarcc1, Smarcd1, Smarcd3, Smc1a, Smc1b, Smc2, Smchd1, Smg6, Smg9, Smim10l1, Smim11, Smim13, Smim14, Smim3, Smim30, Smim7, Smndc1, Smo, Smoc2, Smox, Smpd3, Smtn,
Smurf1, Smyd2, Snai1, Snapc1, Snapc2, Snapc4, Snapc5, Snapin, Snca, Snd1, Snhg16, Snn, Snorc, Snph, Snrnp200, Snrnp27, Snrpa, Snrpd1, Snrpd3, Snrpe, Snrpg, Sntb1, Snx1, Snx10, Snx11,
Snx12, Snx14, Snx15, Snx16, Snx21, Snx27, Snx29, Snx5, Snx8, Socs3, Socs4, Sod1, Sod2, Sod3, Son, Sort1, Sos2, Sowahc, Sox18, Sox4, Sp1, Sp7, Spaca6, Spag4, Spag9,
Sparc, Sparcl1, Spata17, Spata2, Spata24, Spata3, Spata31e2, Spata6l, Spatc1l, Spats2, Spc24, Spcs2, Spdye4b, Specc1, Spg11, Spg7, Sphk1, Sphk2, Spink10, Spint1, Spint5, Spmip7, Spmip9, Spns1, Spo11,
Spock2, Spon2, Spop, Spp1, Sppl2a, Spred1, Spred2, Spring1, Spry1, Spry4, Spsb3, Sptan1, Sptbn1, Spty2d1, Sqle, Sqor, Sqstm1, Sra1, Src, Srebf1, Srebf2, Srek1ip1, Srfbp1, Srgap3, Srp14,
Srp19, Srpra, Srprb, Srrd, Srrm1, Srrm2, Srrm3, Srrt, Srsf11, Srsf5, Srsf6, Srsf7, Srsf9, Ssbp1, Ssbp2, Ssbp4, Ssh3, Ssr1, Ssr3, Sst, Ssu72, St13, St14, St3gal1, St3gal2,
St6galnac6, St7, St7l, St8sia4, Stab1, Stab2, Stag1, Stag2, Stam, Stambp, Stambpl1, Stap2, Star, Stard10, Stard3nl, Stard9, Stat3, Stau1, Stau2, Steap1, Steap4, Sting1, Stk11, Stk11ip, Stk16,
Stk25, Stk32b, Stk32c, Stk36, Stk38l, Stk39, Stk4, Stk40, Stmn1, Stn1, Stom, Stoml2, Ston1, Stpg4, Stra6l, Strap, Strc, Strip1, Strip2, Strn3, Strn4, Stt3a, Stx16, Stx18, Stx2,
Stx5a, Stxbp6, Styk1, Styxl1, Sub1, Sucla2, Suco, Sufu, Sugct, Sugp2, Sugt1, Sult1b1, Sult5a1, Sumf1, Sumo2, Sun1, Sun2, Sun3, Supt20, Supt5, Supt6, Supt7l, Supv3l1, Surf1, Surf2,
Surf6, Susd4, Susd6, Suv39h1, Svep1, Svil, Svopl, Svs5, Swap70, Swi5, Swsap1, Swt1, Syde1, Syde2, Syf2, Sympk, Syngap1, Synj2, Synj2bp, Synpo, Sys1, Syt12, Syt8, Sytl2, Syvn1,
Szt2, Tab3, Tacc2, Tacc3, Taco1, Taf1, Taf10, Taf13, Taf15, Taf1a, Taf1b, Taf1c, Taf3, Taf6l, Tagln2, Tamm41, Tanc1, Tanc2, Tank, Taok2, Tapbpl, Tas1r1, Tas1r2, Tas2r125, Tas2r41,
Tasor2, Tasp1, Tatdn2, Tax1bp1, Tbc1d10b, Tbc1d14, Tbc1d17, Tbc1d22a, Tbc1d23, Tbc1d24, Tbc1d25, Tbc1d31, Tbc1d32, Tbc1d5, Tbc1d7, Tbc1d9b, Tbcb, Tbccd1, Tbcd, Tbce, Tbl3, Tbp, Tbpl1, Tbpl2, Tbx15,
Tbx18, Tbxas1, Tcaf1, Tcaf2, Tcaim, Tceal5, Tceal8, Tceal9, Tcerg1, Tcf21, Tcf3, Tcf4, Tcf7l2, Tchp, Tcim, Tcirg1, Tcp11l1, Tcp11l2, Tctn3, Tdg, Tdrd9, Tdrkh, Tdrp, Tec, Tecpr2,
Tedc2, Teddm2, Tefm, Tekt1, Telo2, Tenm4, Tent2, Tent5a, Tent5b, Tep1, Tepsin, Terf2, Tes, Tesk1, Tet1, Tet2, Tet3, Tex101, Tex13b, Tex13c1, Tex2, Tex30, Tex44, Tex9, Tfap2c,
Tfap4, Tfb2m, Tfe3, Tfeb, Tff3, Tfg, Tfip11, Tfpi, Tfpt, Tg, Tgfb1, Tgfbrap1, Tgif2, Tgm6, Thada, Thap12, Thap2, Thap4, Thbs3, Themis3, Thg1l, Thoc1, Thoc2l, Thoc6, Thra,
Thrap3, Thtpa, Thumpd1, Thumpd3, Tia1, Tiam1, Tiam2, Ticam1, Ticrr, Tie1, Tifa, Tigd2, Timm10, Timm10b, Timm13, Timm17a, Timm22, Timm29, Timm44, Timm8b, Timm9, Timp1, Timp3, Tinf2, Tiprl,
Tirap, Tjp2, Tkt, Tle1, Tle2, Tle4, Tlk1, Tlk2, Tll1, Tln1, Tlr3, Tlr4, Tlr6, Tlr9, Tm2d3, Tm4sf1, Tm4sf19, Tm6sf1, Tm6sf2, Tm9sf3, Tm9sf4, Tma16, Tmc6, Tmcc1, Tmco1,
Tmco4, Tmco6, Tmed2, Tmed4, Tmed5, Tmem101, Tmem106b, Tmem108, Tmem109, Tmem119, Tmem120a, Tmem120b, Tmem125, Tmem126b, Tmem128, Tmem129, Tmem132a, Tmem138, Tmem140, Tmem141, Tmem147, Tmem14c, Tmem151a, Tmem161a, Tmem164,
Tmem165, Tmem167b, Tmem170, Tmem170b, Tmem175, Tmem176a, Tmem176b, Tmem178, Tmem179, Tmem179b, Tmem183a, Tmem184b, Tmem186, Tmem198, Tmem198b, Tmem200c, Tmem202, Tmem203, Tmem205, Tmem216, Tmem219, Tmem221, Tmem222, Tmem223, Tmem230,
Tmem231, Tmem236, Tmem237, Tmem242, Tmem245, Tmem248, Tmem25, Tmem253, Tmem258, Tmem259, Tmem265, Tmem267, Tmem270, Tmem38a, Tmem39a, Tmem40, Tmem41b, Tmem45a, Tmem50a, Tmem50b, Tmem63b, Tmem82, Tmem86b, Tmem87a, Tmem87b,
Tmem9, Tmem95, Tmf1, Tmie, Tmigd1, Tmprss11f, Tmprss3, Tmprss7, Tmsb4x, Tmub1, Tmub2, Tmx2, Tmx3, Tnc, Tnfaip1, Tnfaip3, Tnfaip6, Tnfrsf11b, Tnfrsf1a, Tnfrsf1b, Tnfrsf21, Tnfsf18, Tnfsf9, Tnk2, Tnks,
Tnks2, Tnni2, Tnnt2, Tnnt3, Tnpo1, Tnpo2, Tnpo3, Tnrc6b, Tns1, Tns3, Tob2, Toe1, Tom1l1, Tom1l2, Tomm20, Tomm20l, Tomm40, Tomm40l, Tomm5, Tomm6, Tomm70a, Top1, Top2a, Top2b, Top3a,
Top3b, Topbp1, Topors, Tor1aip1, Tor1aip2, Tor1b, Tor2a, Tor3a, Tox2, Tox4, Tpbg, Tpi1, Tpm3, Tpp1, Tppp3, Tpr, Tpra1, Tprkb, Tpt1, Tra2a, Trabd, Tradd, Traf1, Traf3, Traf6,
Traf7, Trap1, Trappc1, Trappc10, Trappc12, Trappc2l, Trappc5, Trappc6b, Trbv16, Trex1, Trhr2, Triap1, Trib1, Tril, Trim11, Trim12c, Trim16, Trim17, Trim2, Trim24, Trim28, Trim32, Trim34a, Trim35, Trim46,
Trim47, Trim54, Trim69, Triobp, Trip10, Trip11, Trip12, Trip13, Trip4, Trip6, Trir, Trit1, Trmt10a, Trmt10c, Trmt13, Trmt1l, Trmt44, Trmt5, Trnt1, Troap, Trp53, Trp53inp2, Trp53rka, Trp53rkb, Trpc4ap,
Trpm2, Trpm5, Trpm7, Trpm8, Trps1, Trpv2, Trrap, Trub1, Trub2, Tsacc, Tsc1, Tsc22d1, Tsc22d2, Tsen15, Tsen34, Tshr, Tshz1, Tsku, Tsnaxip1, Tspan10, Tspan12, Tspan17, Tspan18, Tspan31, Tspan9,
Tspo, Tspyl1, Tspyl2, Tspyl3, Tssc4, Tssk6, Tstd1, Ttbk2, Ttc14, Ttc16, Ttc17, Ttc19, Ttc21a, Ttc21b, Ttc23, Ttc23l, Ttc27, Ttc33, Ttc39a, Ttc39d, Ttc4, Ttc7, Tti1, Ttk, Ttl,
Ttll11, Ttll12, Ttll4, Ttll5, Ttll8, Ttll9, Ttn, Ttpal, Ttyh1, Tuba1a, Tuba1b, Tubb2a, Tubb2b, Tubb4b, Tubb6, Tubd1, Tubgcp3, Tubgcp6, Tulp4, Tusc3, Tut1, Tut7, Tvp23a, Twf1, Twf2,
Twnk, Twsg1, Txk, Txndc11, Txndc12, Txndc5, Txndc8, Txndc9, Txnip, Txnl1, Txnl4b, Txnrd1, Tyro3, Tysnd1, Tyw2, Tyw3, Tyw5, U2af1, U2af2, U2surp, Uap1, Uba1, Uba7, Ubac1, Ubac2,
Ubald1, Ubald2, Ubap1, Ubap2, Ubb, Ubc, Ube2a, Ube2b, Ube2c, Ube2d2a, Ube2d3, Ube2f, Ube2h, Ube2i, Ube2m, Ube2s, Ube2v2, Ube2w, Ube3c, Ube4a, Ubfd1, Ubl4a, Ubl5, Ubn1, Ubn2,
Ubox5, Ubqln1, Ubr1, Ubr2, Ubr4, Ubr7, Ubxn10, Ubxn4, Ubxn7, Uchl1, Uchl3, Uchl5, Uck1, Uckl1, Ucma, Ufl1, Ufsp1, Ufsp2, Ugcg, Ugdh, Uggt2, Ugp2, Ugt1a6a, Ugt1a6b, Uhmk1,
Uhrf1, Uhrf2, Ulk1, Ulk2, Umps, Unc13a, Unc50, Unc5cl, Unc79, Unk, Unkl, Upf1, Upk2, Uqcc1, Uqcc3, Uqcc4, Uqcr10, Uqcr11, Uqcrc2, Uqcrfs1, Uqcrq, Urm1, Urod, Uros, Usb1,
Use1, Usf2, Usf3, Usp10, Usp12, Usp14, Usp16, Usp19, Usp2, Usp20, Usp21, Usp22, Usp28, Usp29, Usp30, Usp31, Usp32, Usp33, Usp36, Usp37, Usp38, Usp40, Usp46, Usp48, Usp53,
Usp8, Usp9x, Uspl1, Utp15, Utp18, Utp25, Utp3, Uvssa, Uxs1, Vac14, Vamp4, Vapa, Vasp, Vax2, Vcam1, Vcf2, Vcpip1, Vegfa, Vegfb, Vegfd, Vgf, Vgll4, Vipas39, Vipr1, Virma,
Vldlr, Vma22, Vmac, Vmn1r4, Vmp1, Vnn3, Vopp1, Vpreb1a, Vpreb3, Vps13a, Vps13b, Vps13d, Vps18, Vps25, Vps26a, Vps28, Vps29, Vps33b, Vps37a, Vps37b, Vps4a, Vps50, Vps51, Vps72, Vsig8,
Vstm4, Vti1a, Vti1b, Vwa3b, Vwde, Wars1, Wars2, Wasf2, Washc2, Washc5, Wasl, Wbp11, Wdcp, Wdfy1, Wdfy2, Wdhd1, Wdpcp, Wdr12, Wdr19, Wdr25, Wdr36, Wdr37, Wdr38, Wdr4, Wdr41,
Wdr44, Wdr45, Wdr45b, Wdr48, Wdr53, Wdr59, Wdr5b, Wdr62, Wdr70, Wdr73, Wdr75, Wdr82, Wdr86, Wdr90, Wdr91, Wdr95, Wdsub1, Wee1, Wfdc15a, Wfdc3, Wfdc9, Wfs1, Wif1, Wipf1, Wipi2,
Wiz, Wnk1, Wnt1, Wnt16, Wnt2, Wnt5b, Wnt9b, Wrap53, Wsb1, Wsb2, Wtap, Wwc2, Wwox, Wwp1, Wwtr1, Xab2, Xaf1, Xbp1, Xcl1, Xdh, Xkr6, Xndc1, Xntrpc, Xpa, Xpc,
Xpnpep1, Xpnpep3, Xpo5, Xrcc1, Xrcc3, Xrcc6, Xrn1, Xrn2, Xrra1, Xxylt1, Xylt2, Yars2, Ybx1, Yeats2, Yeats4, Yes1, Yif1b, Yipf1, Yipf4, Yipf5, Yipf6, Yju2, Yju2b, Yme1l1, Ypel3,
Ythdf1, Ythdf3, Ywhag, Ywhah, Ywhaz, Yy1, Yy2, Zan, Zbed3, Zbed6, Zbp1, Zbtb10, Zbtb11, Zbtb17, Zbtb18, Zbtb20, Zbtb21, Zbtb32, Zbtb35, Zbtb37, Zbtb38, Zbtb40, Zbtb43, Zbtb44, Zbtb48,
Zbtb5, Zbtb6, Zbtb7b, Zc3h11a, Zc3h12a, Zc3h13, Zc3h14, Zc3h15, Zc3h3, Zc3h6, Zc3h7a, Zc3hc1, Zcchc14, Zcchc4, Zcchc7, Zcchc8, Zcwpw1, Zdhhc1, Zdhhc23, Zdhhc24, Zdhhc6, Zdhhc7, Zeb1, Zeb2, Zer1,
Zfand2a, Zfand2b, Zfand5, Zfand6, Zfas1, Zfc3h1, Zfhx4, Zfp1, Zfp1003, Zfp101, Zfp11, Zfp112, Zfp113, Zfp119b, Zfp12, Zfp13, Zfp142, Zfp143, Zfp146, Zfp148, Zfp160, Zfp182, Zfp184, Zfp207, Zfp217,
Zfp219, Zfp229, Zfp236, Zfp239, Zfp263, Zfp266, Zfp276, Zfp277, Zfp316, Zfp318, Zfp319, Zfp324, Zfp326, Zfp335, Zfp35, Zfp36, Zfp365, Zfp36l1, Zfp383, Zfp384, Zfp385b, Zfp385c, Zfp40, Zfp410, Zfp426,
Zfp438, Zfp444, Zfp446, Zfp455, Zfp457, Zfp458, Zfp472, Zfp488, Zfp493, Zfp51, Zfp512b, Zfp513, Zfp516, Zfp521, Zfp526, Zfp532, Zfp536, Zfp54, Zfp558, Zfp560, Zfp563, Zfp566, Zfp568, Zfp574, Zfp58,
Zfp592, Zfp593, Zfp595, Zfp597, Zfp598, Zfp599, Zfp605, Zfp606, Zfp608, Zfp609, Zfp61, Zfp617, Zfp62, Zfp623, Zfp628, Zfp629, Zfp64, Zfp644, Zfp65, Zfp654, Zfp655, Zfp658, Zfp661, Zfp672, Zfp687,
Zfp692, Zfp708, Zfp710, Zfp719, Zfp738, Zfp74, Zfp747, Zfp748, Zfp750, Zfp759, Zfp763, Zfp764l1, Zfp771, Zfp777, Zfp786, Zfp790, Zfp804a, Zfp827, Zfp831, Zfp850, Zfp866, Zfp868, Zfp87, Zfp874a, Zfp874b,
Zfp882, Zfp9, Zfp91, Zfp940, Zfp945, Zfp948, Zfp950, Zfp953, Zfp954, Zfp958, Zfp961, Zfp963, Zfp971, Zfp975, Zfpl1, Zfpm1, Zfr, Zfyve26, Zfyve27, Zfyve28, Zgrf1, Zhx2, Zkscan1, Zkscan14, Zkscan17,
Zkscan3, Zkscan4, Zkscan5, Zkscan6, Zkscan8, Zmat5, Zmiz1, Zmpste24, Zmym4, Zmym6, Zmynd19, Zmynd8, Znfx1, Zng1, Znhit1, Znrf1, Znrf2, Zp1, Zpbp, Zpr1, Zranb1, Zranb3, Zrsr2-ps1, Zscan2, Zscan21,
Zscan22, Zswim1, Zwilch, Zwint, Zyg11b, Zyx, Zzef1
